# Mesenchymal stromal cell, Heart

Organism: Mus musculus
Source: CellMarker 2.0
Tissue: Heart
Condition: normal

Marker genes (1):
- Thy1 (thymus cell antigen 1, theta): experiment (PMID 30912746)

Cell Ontology: CL:2000061
Papers: Single-cell expression profiling reveals dynamic flux of cardiac stromal, vascular and immune cells in health and injury. eLife 2019 (PMID 30912746)
